mucopolysaccharidosis or mucopolysaccharidosis-like disorder
Homo sapiens, GenCC gene-disease validity submissions

Identifier: MONDO:0100365

Genes (1):
- VPS16 (VPS16 core subunit of CORVET and HOPS complexes): strong (autosomal recessive, PanelApp Australia) PMID:32808683 PMID:33938619
